Gene list: PMC7672319-mmc4.xlsx-ApoptosisMSigDB62 ORdeath-HAMAI APOPTOSIS VIA TRAIL UP
Species: Homo sapiens
Database: Enrichr library Rummagene signatures
Study: PMC7672319
Set type: gene sets mined from supplementary tables of open-access papers
Resource: https://rummagene.com/

Labelled up (590):
DEK, DPP4, CTSV, ZNF600, SLC45A2, SNX13, DYNC1I1, THBD, NID1, BAZ2B, ATXN3, RETREG1, SKIC3, NUDT12, PUS7L, LLPH, SEC62, GTF2H2C_2, SPG11, VPS41, PPFIA1, ZNF91, KIF23, PBK, ARHGAP10,
IARS1, MMD, SCAF11, RBM26, NPDC1, MSH3, BNIP3L, NRGN, SMS, BTBD7, PUM3, SLK, LIG4, TASOR, RAD18, CTNND2, UFL1, CAST, ZBTB11, DAAM1, TNPO1, MTREX, DDX46, ITSN2, SMC6,
TDRD3, PLS3, BCLAF1, TBK1, DLGAP5, SMC2, RDX, SLMAP, PDGFRL, TTK, ETAA1, APPL1, ZDHHC11B, TATDN1, KIF18A, ZBTB38, MGLL, PBRM1, CEP63, ZCCHC2, ALDH2, CTSZ, ITPR1, USP9X, OPA1,
PIBF1, SUZ12, WASHC5, CENPC, GPR27, HMMR, KIT, ENPP2, SACS, NUCB2, HTATSF1, AGTPBP1, HPGD, CASP8AP2, NAP1L3, STRBP, ZNF732, KRIT1, SON, PYROXD1, PAPSS2, BCAS2, NAA15, ITM2A, UCHL5,
HELLS, CSPP1, ZNF728, OLFM1, EXOC1, RMI1, ZNF708, KIF3A, ZNF735, SETX, WDHD1, FBXO25, TASOR2, PI4K2B, PIEZO2, EMC2, HMGB1, MBD4, DNM1L, WWP1, MNS1, MATN2, SMARCAD1, CDH1, RECQL,
COL9A3, CELF2, ZNF716, ZCRB1, ABCA5, MYL12A, XPO1, CCNH, PTEN, SLC35G2, RBM17, CLDN1, RSF1, THUMPD3, ZNF718, BHLHE41, PPWD1, RAD54B, MAP3K2, KTN1, PROS1, RESF1, NOX4, CUL2, GAREM1,
MSH2, CENPE, CEP70, HAUS6, PJA2, ECT2, FKBP1A, TAOK3, CTNNAL1, ADGRG1, VRK1, ZNF638, GOLGA4, FER, CHST9, SUCO, LGALS8, SLC38A2, ZNF595, GGH, PSMD12, WDR11, DCUN1D1, SOCS3, CD55,
TRIP11, USP25, EEA1, DMXL1, ATF7IP, FXYD6P3, PRPF38B, PHF3, FSTL1, NUCLEOLIN, EPB41L3, C1GALT1, FGF13, REV3L, RSRC2, XRCC4, OSBPL10, CROT, CFAP36, ZNF397, BDP1, SDAD1, PDCD10, EMP1, NUF2,
BUB1B, ZNF99, FAM13B, ZNF729, AKAP11, ORC3, OSBPL1A, ITGA6, PNN, ZNF148, ZNF90, SLF1, TRIM33, ACTR3B, MPHOSPH10, HAUS3, PHAX, HIPK2, USP8, RWDD1, UPF3A, USP12, NKAP, SNAP25, CALD1,
HSPA4L, NAP1L1, STAT1, MYO10, MYO6, ATP6V1E1, BMP7, DCLRE1C, DPP8, BASP1, SSB, ZNF107, ZNF654, AIMP1, DZIP1, SRSF11, NMI, NPM1, RAD21, RAD17, TRIM2, FBXL3, RPS6KC1, SPP1, KNL1,
BBX, B3GALNT1, ITFG1, FST, MYO9A, ARMCX3, HSPH1, ATP1B1, KIDINS220, NRIP1, RAPGEF6, SCP2, AP1S2, ZNF354B, MRPS31, GTF2H2C, OBI1, ARID4B, GYS2, RABEP1, ADAM9, PIR, TAX1BP1, SMC3, EIF4EBP3,
SEMA3C, KRR1, RAMP1, TCEA1, STAG2, KNTC1, HDAC2, NKTR, ZHX1, ARFGEF1, ITGB3BP, U2SURP, GGNBP2, ATM, ZNF506, GTF2H2, DDX10, RAD51AP1, NFIB, TOP2B, ZNF493, DNAJC7, TRAPPC8, BRCC3, KIF5B,
GALNT1, BCAP29, FBLN5, AP1AR, POLQ, AHI1, ITGAV, DCT, SLC4A1AP, NOC3L, DOCK10, TMSB15A, PCSK5, CSGALNACT2, RPGR, ZNF208, PCM1, RLF, TRIM24, DBF4, ZCCHC9, CENPF, ENOX2, DYNLT3, EIF2S2,
ZNF722, SNX16, ASAH1, ENAH, IFT74, POLK, PHF20L1, DNAJB11, MGAT4A, DYNC2I1, TENT5A, STX7, SNX2, APC, RAD50, KIF15, EIF2A, THAP1, EIF3A, NIN, RINT1, SLC27A3, HSPB2, SERPINF1, CDC5L,
DDX21, AP3B1, ASPM, ASB5, VPS13C, NT5C, DNAJC3, BRIX1, TCF4, BAZ1B, WRN, LUM, MLANA, MFAP1, HAS2, ARHGAP11A, VPS26A, JAG1, MITF, ST6GALNAC1, ARHGAP5, BIRC2, MTR, USP1, PTPN13,
LRRC40, CHMP2B, USP48, CHORDC1, ZFYVE16, ZNF726, WBP4, TRMT10C, CDC42BPA, FAP, STXBP3, TRPM1, ANLN, MKI67, TCEAL5, ZMYM1, DNAJC1, CLIP1, RBBP6, PSMA4, EPRS1, EIF3J, NARS1, IGFBP4, LUC7L3,
TTC1, DEPDC1, PCCA, DNAJC8, PARPBP, MNAT1, BRCA1, CREB1, ZNF117, PKIB, ARFGAP1, FMOD, SNAPC1, IPO5, ERCC5, KIF11, KIF20B, TM7SF3, MID1, VLDLR, NDC80, OPTN, SSPN, ST3GAL1, DHX36,
IGF1, UBE3A, PPP4R2, NIPBL, USO1, SULT1C2, PHGDH, ICE2, MYH10, PYHIN1, PLA1A, GOLGB1, JAKMIP2, ZDHHC11, NDUFS4, ZNF486, GFM1, USP47, TUT7, ZNF407, ZNF12, VEZT, RNMT, HLTF, TCAF1,
NUSAP1, PODXL, SPDL1, CTSL, CCK, COLQ, FXR1, FYB1, NLRP2, GOLIM4, IFIH1, PDS5B, BLM, PPP2R3A, SACM1L, IFT81, GKAP1, FXYD6, RAI14, ATAD2, SLC39A6, RIOK2, SHTN1, OSBPL8, OSTM1,
GTF2F2, YEATS4, ZNF880, SMC4, MYL12B, MIS18BP1, MYCBP2, KIF14, TRIM63, ATL1, CIRSR, CCDC91, NLRP7, ZNF490, SLU7, RNF20, PLXNC1, GPALPP1, ZNF679, CETN3, PENK, CENPH, RAB27A, DNAJA1, DNAJC13,
CWC27, RFC1, SULF2, ATR, ITGB1, SLC24A3, MNDA, SORL1, CEP170, RALA, CEP290, DIAPH3, PPIP5K2, AK3, TPD52, METAP2, RBBP8, ARMC1, ACADM, G0S2, PALLD, MAPK6, RPAP3, ZNF22, ESRRG,
AGGF1, TCEAL3, SEC63, NSRP1, CCDC47, ZC3H15, EIF3E, CHD1, SH3BGRL, RNF13, CEP350, SNX10, PPARGC1A, DOCK9, GPR19, SKAP2, LIMA1, GPM6B, EIF5B, MYO5A, GCC2, SMARCA2, CEBPZ, GLIPR1, RCN2,
ITPR2, TRAPPC13, PAIP1, FPGT, PPIG, GPX7, DCPH1, FKBP1C, CEP57, ATG3, TCIRG1, BLZF1, SLC16A7, ZNF146, SFTPC, ADD3, RUBCNL, SPINK1, CENPU, RORA, BAZ1A, ESF1, RB1CC1, DNAJA4, ARHGAP44,
CBX3, CTTNBP2, TMF1, CDH19, CEP192, PIK3CA, DZIP3, SLC30A5, KIAA0319, CUL4B, BCCIP, PRPF39, ZNF644, IQGAP2, RALBP1
